Organism: Xenopus tropicalis
Source: Gene Ontology annotations
Aspect: molecular function
Evidence codes: IEA electronic annotation

Genes annotated directly: enables, IEA (8):
b4galt1, b4galt1.2, b4galt1l, b4galt2, b4galt3, b4galt3l1, b4galt3l2, b4galt4

GO term: N-acetyllactosamine synthase activity
Catalysis of the reaction: UDP-galactose + N-acetyl-D-glucosamine = UDP + N-acetyllactosamine.
Identifier: GO:0003945
Synonyms: UDP-galactose:N-acetyl-D-glucosamine 4-beta-D-galactosyltransferase activity
Parent terms: is a UDP-galactosyltransferase activity
